Organism: Homo sapiens
Source: Harmonizome
Disease- or phenotype-causing gene mutations for heritable human diseases or phenotypes curated from biomedical publications

STQTL11 ({stature qtl 11})
MYOC (glaucoma 1a, primary open angle)
GJA1 (oculodentodigital dysplasia; NT MGI. (Human Disease Ontology, DOID_0060291))
GLC1C (glaucoma 1c, primary open angle)
DNAAF4 ({dyslexia, susceptibility to, 1})
RP6 (?retinitis pigmentosa, x-linked recessive, 6)
SELENON (muscular dystrophy, rigid spine, 1)
GABRD ({epilepsy, juvenile myoclonic, susceptibility to})
SCN9A (febrile seizures, familial, 3b)
GDNF ({hirschsprung disease, susceptibility to, 3})
LIG4 ({multiple myeloma, resistance to})
HPGD (hypertrophic osteoarthropathy, primary, autosomal recessive 1)
CLEC4M (sars infection, protection against)
HYT5 ({hypertension, essential, susceptibility to, 5})
OVCAS1 ({ovarian cancer, susceptibility to})
BMP4 (orofacial cleft 11)
PRKN, TLR2 ({leprosy, susceptibility to})
ASRT4 ({asthma-related traits, susceptibility to, 4})
RRIS ([respiratory rhythmicity in sleep])
BHLHA9 (syndactyly, mesoaxial synostotic, with phalangeal reduction)
MYP13 (myopia 13)
ACTA2 (aortic aneurysm, familial thoracic 6)
SERPINB6 (?deafness, autosomal recessive 91)
SCN2A (epileptic encephalopathy, early infantile, 11)
AD14 ({alzheimer disease-14})
AANAT ({delayed sleep phase syndrome, susceptibility to})
A2M, ACE, BLMH, HFE, MPO, PAXIP1 ({alzheimer disease, susceptibility to})
TCPT (?thrombocytopenia, paris-trousseau type)
COL4A1 (brain small vessel disease with or without ocular anomalies)
MRX82 (mental retardation, x-linked 82)

Collection: OMIM Gene-Disease Associations
